Organism: Mus musculus
Source: Gene Ontology annotations
Aspect: molecular function
Evidence codes: IBA biological aspect of ancestor; IDA direct assay; IEA electronic annotation; IMP mutant phenotype; ISO sequence orthology; ISS sequence or structural similarity

Genes annotated directly (6):
- Abcg2 (ATP binding cassette subfamily G member 2 (Junior blood group)): enables, IMP PMID:17145775; IBA; ISO
- Abcg3 (ATP binding cassette subfamily G member 3): enables, IBA; ISO
- Rtbdn (retbindin): enables, IBA
- Slc22a14 (solute carrier family 22 (organic cation transporter), member 14): enables, IDA (occurs in mitochondrial inner membrane; part of riboflavin transport; positively regulates flagellated sperm motility; positively regulates proton motive force-driven mitochondrial ATP synthesis) PMID:33882315; IEA; ISO
- Slc52a2 (solute carrier protein 52, member 2): enables, IMP PMID:23911957; IDA PMID:26791833; IEA; ISS; 2 more
- Slc52a3 (solute carrier protein family 52, member 3): enables, IMP PMID:26660539; IEA; ISS; IBA; 1 more

GO term: riboflavin transmembrane transporter activity
Enables the transfer of riboflavin from one side of a membrane to the other. Riboflavin (vitamin B2) is a water-soluble B-complex vitamin, converted in the cell to FMN and FAD, cofactors required for the function of flavoproteins.
Identifier: GO:0032217
Parent terms: is a vitamin transmembrane transporter activity
